microRNA set: mir-383
Organism: Rattus norvegicus
Source: miEAA, miRBase Family precursor

microRNAs (1):
rno-mir-383
